Organism: Drosophila melanogaster
Source: Gene Ontology annotations
Aspect: biological process
Evidence codes: IBA biological aspect of ancestor

Genes annotated directly (1):
- Strump (Strumpellin): involved in, IBA

GO term: endosome fission
The process by which early and late endosomes undergo budding and fission reactions that separate regions destined for lysosomal degradation from carriers to be recycled to the plasma membrane.
Identifier: GO:0140285
Parent terms: is a organelle fission
